# Bronchopulmonary Aspergillosis

Organism: Homo sapiens
Source: Harmonizome dataset DisGeNET Gene-Disease Associations
Set type: disease
Association: gene-disease associations curated from genetic association studies
Measurement: genetic association by data aggregation from genome-wide association and other genetic association studies

disease cluster belonging to disease group unknown (Genetic Association Database)

Genes (11):
- MBL2 (mannose binding lectin 2)
- IL23A (interleukin 23 subunit alpha)
- IL1A (interleukin 1 alpha)
- CLEC6A (C-type lectin domain containing 6A)
- PTX3 (pentraxin 3)
- IL17A (interleukin 17A)
- NOD2 (nucleotide binding oligomerization domain containing 2)
- IL15 (interleukin 15)
- STAT3 (signal transducer and activator of transcription 3)
- TLR9 (toll like receptor 9)
- TLR4 (toll like receptor 4)

Link: https://www.disgenet.org/browser/0/1/0/C2350530
